Organism: Rattus norvegicus
Source: miEAA, miRWalk GO mature

microRNAs (3):
rno-miR-1-3p rno-miR-7a-5p rno-miR-327

microRNA set: GO0006814 sodium ion transport
